Phenotype: heart left ventricle hypoplasia
Species: Mus musculus
Database: Mouse Genome Informatics, Mammalian Phenotype annotations of single-gene genotypes
Description: decrease in the number of normal cells in normal arrangement in the heart left ventricle, typically resulting in decreased size
Identifier: MP:0010446
Synonyms: hypoplastic heart left ventricle; hypoplastic LV; LV hypoplasia
Parent terms: is a ventricular hypoplasia; is a decreased heart left ventricle size

Genes whose perturbation gives this phenotype (12):
- b2b1430Clo: b2b1430Clo/b2b1430Clo
- b2b1432Clo: b2b1432Clo/b2b1432Clo
- b2b1709Clo: b2b1709Clo/b2b1709Clo
- b2b1963Clo: b2b1963Clo/b2b1963Clo
- b2b3077.2Clo: b2b3077.2Clo/b2b3077.2Clo
- b2b3077Clo: b2b3077Clo/b2b3077Clo
- b2b3183Clo: b2b3183Clo/b2b3183Clo
- b2b464Clo: b2b464Clo/b2b464Clo
- b2b635Clo: b2b635Clo/b2b635Clo PMID:28530678
- Foxh1 (forkhead box H1): Foxh1<b2b2662Clo>/Foxh1<b2b2662Clo>
- Sap130 (Sin3A associated protein 130): Sap130<b2b635.2Clo>/Sap130<b2b635.2Clo> PMID:28530678
- Wnt5a (WNT family member 5A): Wnt5a<b2b3077.1Clo>/Wnt5a<b2b3077.1Clo>
